Organism: Homo sapiens
Source: Harmonizome dataset GeneSigDB Published Gene Signatures
Set type: PubMedID
Association: gene-PubMedID associations by PubMedID of publication reporting gene signature
Measurement: association by data aggregation

Genes (61):
PIGC CAV1 NDUFA1 HSPBP1 P3H1 ITPRIP CAND1 WWC1 NES FA2H VMA21 TRIM28 SELENOW RBM4 CHPF BANF1 CCDC167 NOL4 DPEP3 PCED1A FIZ1 ECEL1 IGFBP4 TIMM13 TPST1
NFKBIB FURIN ARL4D TOMM40 LILRB5 DCXR CFL1 CAVIN3 TTYH3 RAB3A SLC75A1 ZNF703 ENOX1 EEF1D CSN3 LSS FIS1 VRK3 AIM2 CCDC124 G6PD NOP10 TRMT2A RAB1B R3HDM4
MRPL4 SPMIP5 ATN1 AAAS TSC22D4 IFITM2 IMPDH1 FASN ACTN4 CUL7 MRPL23

Gene list: 11906190-Table2a-2
Study: PMID:11906190
Link: http://genesigdb.org/genesigdb/signaturedetail.jsp?signatureId=11906190-Table2a-2
